Organism: Drosophila melanogaster
Source: Gene Ontology annotations
Aspect: cellular component
Evidence codes: IBA biological aspect of ancestor; IDA direct assay; IEA electronic annotation; IMP mutant phenotype; ISM sequence model; ISS sequence or structural similarity; NAS non-traceable author statement

Genes annotated directly (28):
- Abcd1 (ATP binding cassette subfamily D member 1): is active in, IBA | located in, ISS; IEA; ISS PMID:22758915
- Abcd3 (ATP binding cassette subfamily D member 3): is active in, IBA | located in, IEA; ISS PMID:22758915
- CG13920 (uncharacterized protein): located in, IEA
- CG33474 (uncharacterized protein): is active in, IDA PMID:38649521; IBA | located in, IEA
- CG5065 (uncharacterized protein): is active in, IBA | located in, ISS; IEA; ISM PMID:22758915
- CG7601 (uncharacterized protein): located in, IEA
- CG7970 (uncharacterized protein): is active in, IBA | located in, ISS
- CG8303 (uncharacterized protein): is active in, IBA | located in, ISS
- CG8814 (uncharacterized protein): is active in, IDA PMID:39271061
- Fatp3 (Fatty acid transport protein 3): located in, IEA
- Fis1 (Fission, mitochondrial 1): is active in, IBA | located in, ISS PMID:22758915
- Gnpat (Glyceronephosphate O-acyltransferase): is active in, IBA | located in, IEA; ISS PMID:22758915
- Hmgcr (HMG Coenzyme A reductase): is active in, IBA | located in, ISS PMID:22758915
- Pex1 (Peroxin 1): is active in, IBA | located in, NAS PMID:22758915; IEA
- Pex10 (Peroxin 10): is active in, ISS; IBA | located in, IEA
- Pex11ab (Peroxin 11a/b): is active in, IBA | located in, IEA; ISS PMID:22758915
- Pex11c (Peroxin 11c): is active in, IBA | located in, IEA
- Pex12 (Peroxin 12): is active in, ISS; IBA | located in, IEA; ISS
- Pex13 (Peroxin 13): is active in, ISS; IBA | located in, NAS PMID:22758915; IEA
- Pex14 (Peroxin 14): is active in, ISS; IBA | located in, NAS PMID:22758915; IEA
- Pex16 (Peroxin 16): is active in, IBA | located in, IEA
- Pex2 (Peroxin 2): is active in, ISS | located in, IEA
- Pex23 (Peroxin 23): is active in, ISS
- Pex3 (Peroxin 3): is active in, IBA | located in, IEA; ISS
- Pex6 (Peroxin 6): is active in, IBA | located in, NAS PMID:22758915
- PMP34: is active in, IBA | located in, IEA; ISS PMID:22758915; ISS PMID:37759714
- Sgp (Sgroppino): is active in, IBA | located in, IMP PMID:30765784
- SPoCk (Secretory Pathway Calcium atpase): located in, IDA PMID:16609144

Genes annotated directly: is active in, IBA (16):
CG10096, CG8306, CG4770, CG1441, CG34342, Pex5, FarO, CG17560, Pex19, CG12268, CG4020, CG30427, wat, CG10097, CG17562, CG14893

Complexes and other annotated entities (2):
- Peroxisomal PEX13-PEX14 docking complex: located in, NAS PMID:22758915
- Peroxisomal receptor export module complex: located in, NAS PMID:22758915

GO term: peroxisomal membrane
The lipid bilayer surrounding a peroxisome.
Identifier: GO:0005778
Synonyms: peroxisome membrane
Parent terms: is a microbody membrane; part of peroxisome
